Organism: Rattus norvegicus
Source: miEAA, miRWalk GO mature

microRNAs (1):
rno-miR-1-3p

microRNA set: GO0006986 response to unfolded protein
